GO term: regulation of lamellipodium assembly
Species: Caenorhabditis elegans
Database: Gene Ontology annotations
Description: Any process that modulates the rate, frequency or extent of the formation of a lamellipodium, a thin sheetlike extension of the surface of a migrating cell.
Identifier: GO:0010591
Parent terms: is a regulation of plasma membrane bounded cell projection assembly; is a regulation of lamellipodium organization
Regulates: regulates lamellipodium assembly
Child terms with annotated genes: positive regulation of lamellipodium assembly (1)
Aspect: biological process
Evidence codes: IBA biological aspect of ancestor; IMP mutant phenotype

Genes annotated directly (2):
- unc-115 (Actin-binding lim zn-finger protein limatin involved in axon guidance): involved in, IMP PMID:15923631
- twf-2 (Twinfilin): involved in, IBA

Further genes annotated to more specific terms (1):
- Y57G11C.1147 (Protein BRICK1)
